Organism: Candida albicans SC5314
Source: Gene Ontology annotations
Aspect: biological process
Evidence codes: IBA biological aspect of ancestor

Genes annotated directly (1):
- CAALFM_CR03740CA: involved in, IBA

Further genes annotated to more specific terms (6):
RIB4, RIB3, RIB5, RIB7, RIB1, RIB2

GO term: riboflavin metabolic process
The chemical reactions and pathways involving riboflavin (vitamin B2), the precursor for the coenzymes flavin mononucleotide (FMN) and flavin adenine dinucleotide (FAD).
Identifier: GO:0006771
Synonyms: riboflavin metabolism; vitamin B2 metabolic process; vitamin B2 metabolism; vitamin G metabolic process; vitamin G metabolism
Parent terms: is a flavin-containing compound metabolic process
Child terms with annotated genes: riboflavin biosynthetic process (7)
